hsa-miR-23c
Homo sapiens, Harmonizome dataset TargetScan Predicted Nonconserved microRNA Targets

microRNA 23c. microRNAs (miRNAs) are short (20-24 nt) non-coding RNAs that are involved in post-transcriptional regulation of gene expression in multicellular organisms by affecting both the stability and translation of mRNAs. miRNAs are transcribed by RNA polymerase II as part of capped and polyadenylated primary transcripts (pri-miRNAs) that can be either protein-coding or non-coding. The primary transcript is cleaved by the Drosha ribonuclease III enzyme to produce an approximately 70-nt stem-loop precursor miRNA (pre-miRNA), which is further cleaved by the cytoplasmic Dicer ribonuclease to generate the mature miRNA and antisense miRNA star (miRNA*) products. The mature miRNA is incorporated into a RNA-induced silencing complex (RISC), which recognizes target mRNAs through imperfect base pairing with the miRNA and most commonly results in translational inhibition or destabilization of the target mRNA. The RefSeq represents the predicted microRNA stem-loop. [provided by RefSeq, Sep 2009] (NCBI Entrez Gene Database, 100500809)

Link: http://www.targetscan.org/cgi-bin/targetscan/vert_70/targetscan.cgi?mirg=hsa-miR-23c
Set type: microRNA
Association: target gene-microRNA associations predicted using nonconserved miRNA seed sequences
Measurement: association by computational motif search

Genes (430):
B4GALT4, DDX47, MT2A, EXOC1, UQCRFS1, TRIM14, GPRASP1, CCNH, TMEM245, FYB1, PCDH18, PCMTD2, SST, TESMIN, PRELID3B, SNRPG, LYZ, ABCC5, C15orf32, ADGRE2, SNRPGP15, MCM4, PAH, MBOAT7, TEX30,
USP51, MAK16, SDHD, GABRG1, TTC23, C15orf40, NCOR1, CRISPLD1, AQP9, KRT12, TMEM68, F2R, SERINC1, AGGF1, ZNF280D, ODF2, DEPDC1, MIS18A, TTC39B, RGS18, ST20-MTHFS, TBC1D24, NGLY1, RPL31, IGSF10,
SESTD1, ABCA8, ZNF721, USP45, FASTKD3, MTERF1, MS4A3, MED4, MTHFS, RGS8, DCLRE1A, NSRP1, PLEKHA5, RBBP6, C1orf146, STXBP6, MAGEA1, TMPRSS11E, NUTM2G, PALM3, MACROD2, ZMYND11, NDUFA2, CENPN, UPP2,
GPALPP1, ISOC1, AGPAT4, FBXO25, LTV1, KLHL7, ZNF680, NAA16, INTU, MTMR8, GPR180, SCG5, ASAH2, NUTM2F, GPR155, LAMTOR1, ZDHHC21, ANXA10, TLK1, EFHC2, TMEM128, SAMD3, ZNF138, TRIM36, CHGB,
MICU3, GIMAP7, TBL2, ZNF107, ZNF732, CSE1L, C3orf52, TRPM7, ZNF676, AFG2B, ZNF114, ZNF626, ZNF267, ACO1, PABPC5, ADGRG6, SKIL, PNO1, FAHD1, KLHL13, TYMSOS, SV2B, ZNF701, COX20, ARG1,
YTHDF1, ASNS, SERPINB7, PNRC2, ZNF85, MESP1, ZNF30, NEDD9, SIKE1, ECHDC1, MAGEA8, SLC1A1, RPS19BP1, RGPD1, ZNF257, CTSC, PNN, COQ7, GPR22, CDH1, SLC44A5, ZNF575, ROBO1, ZNF254, TCP11L1,
SRSF1, A1BG, ZNF682, SLC15A4, OSBPL3, SPATA18, LMBR1, SGPP1, SERTAD4, TRMT5, KRTAP4-7, HEXIM1, ABHD18, NCCRP1, TTF1, UMPS, BEX5, ZNF782, ZNF382, KLF8, SGO1, NEK10, HIBCH, RFK, ATE1,
APAF1, SENP6, ZNF761, UQCR10, SPEF2, TFAM, HTR1F, SEM1, GLT6D1, DENND10, AAGAB, HOXD13, TRAPPC6B, ARMC8, COX16, BEX4, KRTAP4-9, C9orf85, N4BP2L2, ZNF681, VIP, SMN2, SEC23A, PARL, SYNJ2BP-COX16,
AZI2, TRANK1, KPNA7, GOLGA6C, ACAA1, LMAN1, CNKSR2, CLEC12B, SMN1, VBP1, CCDC73, TES, ZNF100, SKP1, GPC6, CCDC102A, ZNF578, ZNF263, PKP2, ANGPTL7, CDC40, FAM217A, GOLM1, PTGR3, E2F8,
ZNF208, CCDC62, PTPRQ, COMMD6, SMPX, CLMP, CTCFL, CAB39L, TMOD3, POC1B, ZNF493, PKDREJ, ATAD1, DDX4, TXK, KRT6B, RP2, C5orf22, NFX1, ALG13, CRELD1, SLC25A17, PROSER1, BTNL8, MBL2,
FANCD2, PANX3, ZNF714, C2CD4A, IHO1, ENO2, WDR20, UBE2V2, HRG, TRNT1, NOL8, SP100, KRTAP1-1, CCDC34, SPART, CARD8, ZNF136, SLC25A36, ZNF695, COL4A5, LGR4, AFF4, MARVELD3, ENGASE, JMJD6,
NAP1L3, TADA1, ZNF677, ZBED1, AP1S2, ZNF669, OXNAD1, MAGEB10, MEIOC, SLC35G3, ZNF461, SNRPE, ANKRD33B, ANGPTL1, PDK4, XKRYP7, TSNAX, BLOC1S6, XKRY, SLC17A5, ADH4, RIC1, GOLGA8B, PRPH2, KCNV2,
COG3, TSR2, SAMD9, FKBP5, CEP44, DLC1, C10orf88, ZNF91, PAGE4, GPBP1L1, CAB39, SLC6A15, SH3YL1, ARMS2, SAA2, TREM1, CDIN1, GCM2, RNF38, EIF5, GARIN1B, DTNA, GET1, ZNF765, GNAS,
OXCT1, ARRDC3, PJA1, MARCHF1, DRC11, KCTD3, MED12L, PDHX, ST18, RNF168, UBQLN3, ACADSB, MAP4K3, ERI2, GHITM, HPGD, ZNF253, FFAR4, OCIAD1, ZNF750, FCRL2, IQCE, ACYP2, ZNF813, RBIS,
ZNF655, PRIMA1, ZNF117, CPPED1, ZNF473, PRLR, ATG2B, SLC38A2, ETV3, CCDC32, SYT4, SLC9A1, R3HCC1, TMEM33, GPR65, PRR13, TMED10, RIMKLA, SAMD12, NRXN1, RSPH3, DDX28, TRDN, RBM6, SLC4A8,
EDNRB, WSCD1, TMEM50A, ZNF594, PATE2, ZNF780B, PAXBP1, TMPRSS11D, C17orf58, UFM1, FDX1, GRTP1, ODF2L, SLC35G1, WBP2NL, AASDH, GATC, GCAT, FCHO2, ATP6V1E1, ANP32A, ZIC4, MAPK9, SLC25A27, CLEC2B,
ZNF287, SLCO3A1, DKC1, TBX5, REEP5, CTCF, DNER, ZNF708, FBP2, ZNF343, FAM120AOS, RBM26, OR7D2, CSN3, CNOT4, TOPBP1, THUMPD2, SLC4A10, ARFIP1, ARSD, LIN54, EPHA3, SMCO4, KLHL32, PPFIA2,
AMBRA1, PDE8B, PDHA1, HESX1, CTAGE1
